Pathway: Carvedilol Action Pathway
Species: Rattus norvegicus
Database: SMPDB, Enrichment Map gene sets
Identifier: SMP0000367
Note: members projected from human orthologs

Genes (40):
- Kcnq1 (potassium voltage-gated channel subfamily Q member 1)
- Prkaca (protein kinase cAMP-activated catalytic subunit alpha)
- Kcnh2 (potassium voltage-gated channel subfamily H member 2)
- Abcc8 (ATP binding cassette subfamily C member 8)
- Kcnj2 (potassium inwardly-rectifying channel, subfamily J, member 2)
- Atp1b1 (ATPase Na+/K+ transporting subunit beta 1)
- Atp1b2 (ATPase Na+/K+ transporting subunit beta 2)
- Kcnk1 (potassium two pore domain channel subfamily K member 1)
- Sntb1 (syntrophin, beta 1)
- Atp1a2 (ATPase Na+/K+ transporting subunit alpha 2)
- Cacna1g (calcium voltage-gated channel subunit alpha1 G)
- Tpm2 (tropomyosin 2)
- Kcnj11 (potassium inwardly-rectifying channel, subfamily J, member 11)
- Kcne1 (potassium voltage-gated channel subfamily E regulatory subunit 1)
- Slc8a1 (solute carrier family 8 member A1)
- Kcnj3 (potassium inwardly-rectifying channel, subfamily J, member 3)
- Chrm2 (cholinergic receptor, muscarinic 2)
- Dlg1 (discs large MAGUK scaffold protein 1)
- Kcne2 (potassium voltage-gated channel subfamily E regulatory subunit 2)
- Cacna2d2 (calcium voltage-gated channel auxiliary subunit alpha2delta 2)
- Atp1b3 (ATPase Na+/K+ transporting subunit beta 3)
- Hcn4 (hyperpolarization activated cyclic nucleotide-gated potassium channel 4)
- Cacnb1 (calcium voltage-gated channel auxiliary subunit beta 1)
- Abcc9 (ATP binding cassette subfamily C member 9)
- Kcnj5 (potassium inwardly-rectifying channel, subfamily J, member 5)
- Kcnj8 (potassium inwardly-rectifying channel, subfamily J, member 8)
- Adrb1 (adrenoceptor beta 1)
- Cacna1c (calcium voltage-gated channel subunit alpha1 C)
- Kcnj4 (potassium inwardly-rectifying channel, subfamily J, member 4)
- Kcna5 (potassium voltage-gated channel subfamily A member 5)
- Atp1a3 (ATPase Na+/K+ transporting subunit alpha 3)
- Adra1a (adrenoceptor alpha 1A)
- Atp1a4 (ATPase Na+/K+ transporting subunit alpha 4)
- Snta1 (syntrophin, alpha 1)
- Fxyd2 (FXYD domain-containing ion transport regulator 2)
- Kcnd3 (potassium voltage-gated channel subfamily D member 3)
- Atp2a2 (ATPase sarcoplasmic/endoplasmic reticulum Ca2+ transporting 2)
- Atp1a1 (ATPase Na+/K+ transporting subunit alpha 1)
- Cacna1h (calcium voltage-gated channel subunit alpha1 H)
- Scn5a (sodium voltage-gated channel alpha subunit 5)
